Organism: Sus scrofa
Source: Gene Ontology annotations
Aspect: biological process
Evidence codes: IBA biological aspect of ancestor; IEA electronic annotation

Genes annotated directly (2):
- BCAS1 (brain enriched myelin associated protein 1): involved in, IBA; IEA
- CNTNAP1 (contactin associated protein 1): involved in, IBA; IEA

Genes annotated directly: involved in, IBA (9):
MAL, MBP, LOC100521688, MALL, CMTM8, LOC100738720, PLLP, GAL3ST1, MPZ

Genes annotated directly: involved in, IEA (14):
ADGRG6 CNTN1 EIF2B2 EIF2B5 ERBB3 MAG MAP2K1 MAPK3 OLIG2 RAF1 SELENOI SLC8A3 TMEM163 ZNF24

Further genes annotated to more specific terms (22):
- A0A8W4FNH7
- ABCD1 (ATP binding cassette subfamily D member 1)
- ABCD2 (ATP binding cassette subfamily D member 2)
- ARHGEF10 (Rho guanine nucleotide exchange factor 10)
- B4GALT5 (beta-1,4-galactosyltransferase 5)
- B4GALT6 (beta-1,4-galactosyltransferase 6)
- CD9 (CD9 molecule)
- CLU (clusterin)
- DEGS1 (delta 4-desaturase, sphingolipid 1)
- FA2H (fatty acid 2-hydroxylase)
- GPM6B (glycoprotein M6B)
- LGI4 (leucine rich repeat LGI family member 4)
- NDRG1 (N-myc downstream regulated 1)
- PALS1 (protein associated with LIN7 1, MAGUK p55 family member)
- PI4KA (phosphatidylinositol 4-kinase alpha)
- PMP22 (peripheral myelin protein 22)
- PRX (periaxin)
- SIRT2 (sirtuin 2)
- SOD1 (superoxide dismutase 1)
- SOX10 (SRY-box transcription factor 10)
- TENM4 (teneurin transmembrane protein 4)
- TPPP (tubulin polymerization promoting protein)

GO term: myelination
The process in which myelin sheaths are formed and maintained around neurons. Oligodendrocytes in the brain and spinal cord and Schwann cells in the peripheral nervous system wrap axons with compact layers of their plasma membrane. Adjacent myelin segments are separated by a non-myelinated stretch of axon called a node of Ranvier.
Identifier: GO:0042552
Parent terms: is a axon ensheathment
Child terms with annotated genes: central nervous system myelination (11); myelination in peripheral nervous system (10); myelin assembly (8); myelin maintenance (9)
